Kinase: FER (FER tyrosine kinase)
Species: Homo sapiens
Database: PTMsigDB
Category: kinase substrate sites from in vitro kinase-to-phosphosite screens

Substrates and sites (114):
- ACP1 (acid phosphatase 1): Y132; Y143
- ACTN1 (actinin alpha 1): Y511; Y4; Y12
- ADD3 (adducin 3): Y389
- ADSS2 (adenylosuccinate synthase 2): Y239
- AMPD2 (adenosine monophosphate deaminase 2): Y116
- ANXA2 (annexin A2): Y30
- ATIC (5-aminoimidazole-4-carboxamide ribonucleotide formyltransferase/IMP cyclohydrolase): Y289; Y292
- ATP2B1 (ATPase plasma membrane Ca2+ transporting 1): Y1093
- ATP5F1B (ATP synthase F1 subunit beta): Y418
- BAIAP2L1 (BAR/IMD domain containing adaptor protein 2 like 1): Y380
- BID (BH3 interacting domain death agonist): Y100
- CAMSAP2 (calmodulin regulated spectrin associated protein family member 2): Y634
- CAND1 (cullin associated and neddylation dissociated 1): Y6
- CASP8 (caspase 8): Y439
- CCDC86 (coiled-coil domain containing 86): Y109
- CDK6 (cyclin dependent kinase 6): Y24
- CLTC (clathrin heavy chain): Y1477
- CNOT12 (CCR4-NOT transcription complex subunit 12): Y897
- COPA (coat protein complex I subunit alpha): Y249; Y579
- COPB2 (coat protein complex I subunit beta 2): Y765
- CTH (cystathionine gamma-lyase): Y60
- CTNND1 (catenin delta 1): Y257; Y865
- DBN1 (drebrin 1): Y163
- DDR2 (discoidin domain receptor tyrosine kinase 2): Y481
- DIAPH1 (diaphanous related formin 1): Y365
- DIDO1 (death inducer-obliterator 1): Y1700
- DNAJA2 (DnaJ heat shock protein family (Hsp40) member A2): Y54
- DPF2 (double PHD fingers 2): Y172
- DSG2 (desmoglein 2): Y968; Y979
- DSP (desmoplakin): Y56
- DSTN (destrin, actin depolymerizing factor): Y82; Y85
- EEF1AKMT4 (EEF1A lysine methyltransferase 4): Y39
- EIF2S1 (eukaryotic translation initiation factor 2 subunit alpha): Y150
- EIF3L (eukaryotic translation initiation factor 3 subunit L): Y36
- EIF4A3 (eukaryotic translation initiation factor 4A3): Y155
- EIF5A (eukaryotic translation initiation factor 5A): Y69
- ELAC2 (elaC ribonuclease Z 2): Y181
- ERBIN (erbb2 interacting protein): Y733
- ERP29 (endoplasmic reticulum protein 29): Y66
- EWSR1 (EWS RNA binding protein 1): Y222
- FASN (fatty acid synthase): Y1047; Y2454
- FDFT1 (farnesyl-diphosphate farnesyltransferase 1): Y14
- FER (FER tyrosine kinase): Y402; Y63; Y200
- FLNA (filamin A): Y1519; Y1308
- FLNB (filamin B): Y1407; Y535; Y2322
- G6PD (glucose-6-phosphate dehydrogenase): Y112
- GBE1 (1,4-alpha-glucan branching enzyme 1): Y173
- GSTP1 (glutathione S-transferase pi 1): Y64
- H2BC13 (H2B clustered histone 13): Y38
- HDLBP (high density lipoprotein binding protein): Y40
- HNRNPH1 (heterogeneous nuclear ribonucleoprotein H1): Y276
- HNRNPU (heterogeneous nuclear ribonucleoprotein U): Y506
- HNRNPUL1 (heterogeneous nuclear ribonucleoprotein U like 1): Y68
- HSPA8 (heat shock protein family A (Hsp70) member 8): Y431
- LDHA (lactate dehydrogenase A): Y10
- LGALS1 (galectin 1): Y105
- LRRFIP1 (LRR binding FLII interacting protein 1): Y541
- MDH2 (malate dehydrogenase 2): Y56
- MED1 (mediator complex subunit 1): Y1476
- NAA15 (N-alpha-acetyltransferase 15, NatA auxiliary subunit): Y280
- NELFE (negative elongation factor complex member E): Y367
- NPM1 (nucleophosmin 1): Y67
- NSFL1C (NSFL1 cofactor): Y95
- NUP62 (nucleoporin 62): Y422
- OTULIN (OTU deubiquitinase with linear linkage specificity): Y56
- P0DMV8-2: Y556
- P0DP25: Y139
- PALMD (palmdelphin): Y187
- PAWR (pro-apoptotic WT1 regulator): Y177
- PDLIM1 (PDZ and LIM domain 1): Y321
- PDLIM5 (PDZ and LIM domain 5): Y148
- PGM1 (phosphoglucomutase 1): Y353
- PGRMC1 (progesterone receptor membrane component 1): Y180
- POLR2B (RNA polymerase II subunit B): Y845
- POLR2I (RNA polymerase II subunit I): Y111
- PPFIBP1 (PPFIB scaffold protein 1): Y798
- PPIP5K1 (diphosphoinositol pentakisphosphate kinase 1): Y267
- PRRC2C (proline rich coiled-coil 2C): Y164
- PSAT1 (phosphoserine aminotransferase 1): Y346
- PSMA2 (proteasome 20S subunit alpha 2): Y76
- PSMC5 (proteasome 26S subunit, ATPase 5): Y113
- PWP1 (PWP1 homolog, endonuclein): Y95
- PXN (paxillin): Y88
- RBM17 (RNA binding motif protein 17): Y214; Y194
- RFC2 (replication factor C subunit 2): Y34
- RHOA (ras homolog family member A): Y34
- RIC8A (RIC8 guanine nucleotide exchange factor A): Y434
- RO60 (Ro60, Y RNA binding protein): Y23
- ROBO1 (roundabout guidance receptor 1): Y1014
- RPSA (ribosomal protein SA): Y156
- SCAMP3 (secretory carrier membrane protein 3): Y35; Y41
- SDC1 (syndecan 1): Y299; Y309
- SEC16A (SEC16 homolog A, endoplasmic reticulum export factor): Y311
- SF3A1 (splicing factor 3a subunit 1): Y314
- SF3A3 (splicing factor 3a subunit 3): Y479
- SF3B2 (splicing factor 3b subunit 2): Y371
- SLC38A2 (solute carrier family 38 member 2): Y28
- SLC4A1AP (solute carrier family 4 member 1 adaptor protein): Y464
- SMG9 (SMG9 nonsense mediated mRNA decay factor): Y147
- SPTBN1 (spectrin beta, non-erythrocytic 1): Y2039
- SPTLC2 (serine palmitoyltransferase long chain base subunit 2): Y557
- STAT3 (signal transducer and activator of transcription 3): Y705
- SUGT1 (SGT1 assembly cochaperone of MIS12 kinetochore complex): Y245
- TBC1D15 (TBC1 domain family member 15): Y215
- TJP1 (tight junction protein 1): Y830
- TOM1 (target of myb1 membrane trafficking protein): Y341
- TRIP6 (thyroid hormone receptor interactor 6): Y123
- TTC1 (tetratricopeptide repeat domain 1): Y280
- TXNRD1 (thioredoxin reductase 1): Y163
- UFD1 (ubiquitin recognition factor in ER associated degradation 1): Y261
- UPF1 (UPF1 RNA helicase and ATPase): Y1107; Y947
- USO1 (USO1 vesicle transport factor): Y655
- VIM (vimentin): Y53; Y61
- YTHDF2 (YTH N6-methyladenosine RNA binding protein F2): Y560
